secondary lysosome
Homo sapiens, Harmonizome dataset GO Cellular Component Annotations 2023

Vacuole formed by the fusion of a lysosome with an organelle (autosome) or with a primary phagosome. (Gene Ontology, GO_0005767)

Link: http://amigo.geneontology.org/amigo/term/GO:0005767
Set type: cellular component
Association: gene-cellular component associations from curated gene annotations
Measurement: association by literature curation

Genes (16):
- ADAM8 (ADAM metallopeptidase domain 8)
- CLN3 (CLN3 lysosomal/endosomal transmembrane protein, battenin)
- CRHBP (corticotropin releasing hormone binding protein)
- FTH1 (ferritin heavy chain 1)
- FTL (ferritin light chain)
- LAMP2 (lysosome associated membrane protein 2)
- LRRK2 (leucine rich repeat kinase 2)
- MAP1LC3A (microtubule associated protein 1 light chain 3 alpha)
- NCF1 (neutrophil cytosolic factor 1)
- NCF2 (neutrophil cytosolic factor 2)
- NCF4 (neutrophil cytosolic factor 4)
- NCOA4 (nuclear receptor coactivator 4)
- PIK3C3 (phosphatidylinositol 3-kinase catalytic subunit type 3)
- PLA2G5 (phospholipase A2 group V)
- PLEKHM1 (pleckstrin homology and RUN domain containing M1)
- SQSTM1 (sequestosome 1)
